GO term: metal ion binding
Species: Xenopus tropicalis
Database: Gene Ontology annotations
Description: Binding to a metal ion.
Identifier: GO:0046872
Synonyms: metal binding
Parent terms: is a cation binding
Child terms with annotated genes: magnesium ion binding (101); calcium ion binding (560); alkali metal ion binding (3); transition metal ion binding (1059)
Aspect: molecular function
Further genes annotated only to more specific terms: 1647
Evidence codes: IBA biological aspect of ancestor; IEA electronic annotation

Genes annotated directly (2):
- rpe (ribulose-5-phosphate-3-epimerase): enables, IBA
- hspe1 (heat shock protein family E (Hsp10) member 1): enables, IBA

Genes annotated directly: enables, IEA (306):
endod1, cnot4, zfyve16, obi1, pan3, riok3, lfng, zfyve27, polb, dntt, toe1, mtmr3, zfp36l1, rimklb, antxrl, nrp2, alox5, traf4, helz, rnf207, zc3h18, apip, sec23ip, rbm26, zfyve26,
xdh, endog, pikfyve, gtf2h3, sod3, hgs, zc3h7b, zgpat, gna14, haao, prdm12, atp13a5l, zfyve19, mbnl1, zmat5, atp13a5l.2, mt-cyb, fgd6, zc3h11a, zc3h15, fah, LOC116409561, sod1, dhx57, b4galt1l,
XB5786944, zmpste24, gnas, tdo2, mccc1, trmt1, arih1, LOC100490338, cox5a, fgd3, dpep2, snrk, zc3h6, mus81, b4galt3l1, mib2, nsf, dph3, exo1, metap1, endoul2, acp7, gart, LOC100495179, sh3rf3,
trim67, mbnl3, rfng, zfyve28a, LOC116408939, atox1, ankfy1, npepl1, acly, XB5856157, zc3h10, antxr2, rnf112.3, mtmr4, zfp36l2l, mkrn2, ide, mkrn1, arg2, zc3h3, chn2, kit, sod2, aox3, impdh2,
XB5726464, adhfe1, rnf185, rbm22, unk, kdm3b, LOC105947023, tgfbr2, cpsf4l, pitpnm3, ccs, pptc7, rufy3, b4galt7, nsmce1, nln, LOC100488382, trabd2a, rag1, LOC733753, mbnl2, trmt13, rsad1, nt5e, zfp36l2l.2,
dpep1, dus3l, mocs1, exog, b4galt6, acaca, cblb, prdm1, LOC101730911, poll, carns1, rnf5, nudt12, rpap2, mutyh, rnf157, zfyve1l, parn, rufy1, nrp1, traf2, zc3h13, LOC108644447, alox12b, mib1,
armc1, LOC116410516, aox1, ddhd2, nrdc, mt3, LOC100489379, optn, rnf121, lnx2, enpp2, b4galt5, fgd5, wdfy3, mkrn3, LOC100490758, pmpcb, cyba, LOC116409498, arg1, u2af1, uqcrc1, rimkla, XB5812267, dtx1,
endou, cyb5b, zfyve28b, rnf113a, alox15b, pitrm1, zc3h4, LOC100494678, plekhf1, rnf220, metap2, rc3h1, lap3, cpsf4, zc3h12a, rad50, atp7b, b4galt2, ddhd1, nob1, zfyve9, LOC116409497, uqcrc2, zrsr2, rchy1l,
unkl, rnf112.6, nudt13, rnf19a, ttc31, atp7a, bsn, XB29079302, topors, ido2, cad, enpp3, metap1d, kdm3a, pmpca, cyb5r4, LOC100494987, zfyve1, LOC101731448, trim14, gna11, LOC100489248, zc3h12c, rtel1, alad,
rnf10, dcph1, atp13a5, itpk1, acacb, lnx1, wdfy1, cbl, rnf20, gphn, rbm27, gns, b4galt3l2, rnf40, b4galt1, fgd1, agmat, brca1, pitpnm2, gna15, LOC100487990, impdh1, parp12.4, rnf41, pcca,
cdkal1, trim9, agmat.2, atp13al, smap1, b4galt3, pclo, mtr, eea1, atp13a4, fgd4, cisd2, cps1, zfyve21, b4galt4, wdfy2, znf711, zfp36l2, plekhf2, herc2, LOC105945145, enpp1, LOC100496875, mgrn1, LOC100494827,
ppp1r10, chn1, nup42, zc3h14, rbsn, cyb5a, gnaq, glo1, leng9, LOC100494846, mt4, zc3h12b, sh3rf1, zfp36, mmut, atp13a5l.3, hectd1, LOC100488960, zfx, tiparp, polm, zmynd10, tgfbr2l, mipep, thop1,
rnf168, XB5738616, aco2, zc3h7a, trmt44, upf1
